Organism: Mus musculus
Source: Mouse Genome Informatics, Mammalian Phenotype annotations of single-gene genotypes

Genes whose perturbation gives this phenotype (1):
- Men1 (multiple endocrine neoplasia 1): Men1<tm1.1Gfk>/Men1<+> PMID:17044021; Men1<tm1Zqw>/Men1<+> PMID:12819299

Phenotype: increased adrenal gland adenoma incidence
greater than the expected number of a benign epithelial neoplasm with a glandular organization arising in the adrenal gland, occurring in a specific population in a given time period
Identifier: MP:0009044
Parent terms: is a increased adrenal gland tumor incidence; is a increased adenoma incidence
Child terms with annotated genes: increased adrenocortical adenoma incidence (1)
